Organism: Pseudomonas aeruginosa PAO1
Source: Gene Ontology annotations
Aspect: molecular function
Evidence codes: IBA biological aspect of ancestor; IEA electronic annotation

Genes annotated directly (1):
- apt: enables, IEA; IBA

GO term: adenine phosphoribosyltransferase activity
Catalysis of the reaction: AMP + diphosphate = adenine + 5-phospho-alpha-D-ribose 1-diphosphate.
Identifier: GO:0003999
Parent terms: is a purine phosphoribosyltransferase activity
